Organism: Homo sapiens
Source: Enrichr library Virus-Host PPI P-HIPSTer 2020
Set type: human proteins that interact, or are predicted to interact, with a virus or viral protein
Resource: http://phipster.org/

Genes (16):
- UBC (ubiquitin C)
- BAG3 (BAG cochaperone 3)
- STAT3 (signal transducer and activator of transcription 3)
- ARRB2 (arrestin beta 2)
- ARHGEF4 (Rho guanine nucleotide exchange factor 4)
- SRC (SRC proto-oncogene, non-receptor tyrosine kinase)
- GRB2 (growth factor receptor bound protein 2)
- VCAM1 (vascular cell adhesion molecule 1)
- APP (amyloid beta precursor protein)
- ELAVL1 (ELAV like RNA binding protein 1)
- B2M (beta-2-microglobulin)
- STAT1 (signal transducer and activator of transcription 1)
- PFAS (phosphoribosylformylglycinamidine synthase)
- CD8A (CD8 subunit alpha)
- EGFR (epidermal growth factor receptor)
- FN1 (fibronectin 1)

Set: Human papillomavirus type 52 early protein (gene: E6)
